Immune_Sillanp04_48genes
Homo sapiens, GeneSigDB

Table 2. Transcripts up-regulated in AIRE positive cells in the microarray experiment The genes are classified according to their role described in the literature. Genes with fold change ranging from 1.5 to 2.0 have been greyed out.

Tissue: Immune
Study organism: Human
Platform: Custom cDNA Array
Source paper: PMID 15482854, Table21

Genes (44):
- ALDH9A1 (aldehyde dehydrogenase 9 family member A1)
- APRT (adenine phosphoribosyltransferase)
- B3GNT1
- BAK1 (BCL2 antagonist/killer 1)
- BCL6 (BCL6 transcription repressor)
- CCL22 (C-C motif chemokine ligand 22)
- CCL3 (C-C motif chemokine ligand 3)
- CCL4 (C-C motif chemokine ligand 4)
- CCR7 (C-C motif chemokine receptor 7)
- CD37 (CD37 molecule)
- CD40 (CD40 molecule)
- CIAO1 (cytosolic iron-sulfur assembly component 1)
- CLCN7 (Cl-/H+ antiporter 7)
- CLK2 (CDC like kinase 2)
- CXCR4 (C-X-C motif chemokine receptor 4)
- CXCR5 (C-X-C motif chemokine receptor 5)
- DNAJC4 (DnaJ heat shock protein family (Hsp40) member C4)
- DUSP2 (dual specificity phosphatase 2)
- FCER2 (Fc epsilon receptor II)
- FOXK1 (forkhead box K1)
- HELZ (helicase with zinc finger)
- ICAM1 (intercellular adhesion molecule 1)
- IL3 (interleukin 3)
- IL6 (interleukin 6)
- IRF9 (interferon regulatory factor 9)
- ISG15 (ISG15 ubiquitin like modifier)
- JUNB (JunB proto-oncogene, AP-1 transcription factor subunit)
- MAP2K1 (mitogen-activated protein kinase kinase 1)
- MAP2K2 (mitogen-activated protein kinase kinase 2)
- MAP2K6 (mitogen-activated protein kinase kinase 6)
- NOTCH1 (notch receptor 1)
- NR4A1 (nuclear receptor subfamily 4 group A member 1)
- PBX1 (PBX homeobox 1)
- PDGFB (platelet derived growth factor subunit B)
- PDGFRL (platelet derived growth factor receptor like)
- RELA (RELA proto-oncogene, NF-kB subunit)
- RELB (RELB proto-oncogene, NF-kB subunit)
- SGK1 (serum/glucocorticoid regulated kinase 1)
- SOCS1 (suppressor of cytokine signaling 1)
- SPIB (Spi-B transcription factor)
- SRC (SRC proto-oncogene, non-receptor tyrosine kinase)
- TF (transferrin)
- TNFSF8 (TNF superfamily member 8)
- TYK2 (tyrosine kinase 2)
